Fgf16
Rattus norvegicus, miEAA, miRTarBase mature

microRNAs (7):
- rno-miR-214-3p
- rno-miR-320-3p
- rno-miR-322-5p
- rno-miR-331-3p
- rno-miR-494-3p
- rno-miR-99a-5p
- rno-miR-9a-5p
